# Antibodies

Organism: Homo sapiens
Source: Enrichr library PhenGenI Association 2021
Set type: genes mapped to variants associated with a trait
Resource: https://www.ncbi.nlm.nih.gov/gap/phegeni

Genes (44):
MIR7853, MIR3924, ZWINT, ZNF536, CD200R1L, RPL21P71, C12orf56, TUBA3GP, MIR5683, RPSAP50, HLA-DRB1, CD200R1, SMTNL2, ATXN8OS, BCRP2, KIAA1755, HLA-DRB5, HLA-DQB1, FARSA, ZFYVE28, ASXL3, TPT1P1, NEK5, HLA-DQA1, HMGN1P2,
TAF9P3, RGS6, DCN, PTPN9, TGM2, HPRT1P2, THSD4, GRAMD2B, UTP14C, ZC3H12C, RPL19P11, MTCL1P1, RPSAP37, LRIG1, PLSCR5, F13A1, HLA-DRB9, PTPRD, LINC01619
